# vascular smooth muscle

Organism: Homo sapiens
Source: Harmonizome dataset TISSUES Curated Tissue Protein Expression Evidence Scores
Set type: tissue
Association: protein-tissue associations by integrating evidence from manual literature curation
Measurement: association by literature curation

Genes (17):
TJP2, CLCN6, KCNMA1, AGER, P4HA3, HEXIM1, SMTN, CLCN5, CLCN3, ABCF3, CYP26B1, VCAN, CLCN2, KCNMB1, CTNNBL1, AEBP1, YWHAG
